Organism: Homo sapiens
Source: miEAA, TransmiR Transcription factors precursor

microRNAs (34):
hsa-mir-10396a hsa-mir-10522 hsa-mir-10523 hsa-mir-11401 hsa-mir-12136 hsa-mir-146a hsa-mir-181c hsa-mir-191 hsa-mir-210 hsa-mir-23a hsa-mir-24-2 hsa-mir-26b hsa-mir-27a hsa-mir-29b-2 hsa-mir-29c hsa-mir-30b hsa-mir-30d hsa-mir-3137 hsa-mir-3196 hsa-mir-3648-2 hsa-mir-4425 hsa-mir-4485 hsa-mir-4730 hsa-mir-6079 hsa-mir-6090
hsa-mir-612 hsa-mir-613 hsa-mir-6728 hsa-mir-6785 hsa-mir-6787 hsa-mir-6809 hsa-mir-6814 hsa-mir-6823 hsa-mir-7847

microRNA set: EPAS1
